Set: TG(20:4(5Z,8Z,11Z,14Z)/18:3(9Z,12Z,15Z)/o-18:0)
Species: Homo sapiens
Database: Harmonizome dataset HMDB Metabolites of Enzymes
Link: http://www.hmdb.ca/metabolites/HMDB54275
Set type: metabolite
Association: protein-metabolite associations by manual literature curation
Measurement: association by literature curation

Genes (34):
MOGAT3, CEL, LIPE, CPT2, APOA1, DGAT2, CPT1B, PLB1, PNPLA3, APOA4, CES1, MOGAT1, LIPF, PNLIPRP1, APOE, LIPC, APOB, MTTP, LIPG, MGLL, PNLIP, P4HB, APOA5, CETP, PNPLA4,
MOGAT2, CPT1A, SLC27A1, PNLIPRP2, LPL, CD36, APOC3, LIPA, DGAT1
